Organism: Homo sapiens
Source: KEA3, STRING library (part 2 of 2)
Content: functional partners from STRING

Associated proteins, continued:
LMTK3 LNPEP LNX2 LOC102724560 LONRF2 LORICRIN LOX LOXL2 LPA LPAR1 LPAR2 LPAR3 LPAR4 LPAR5 LPIN1 LPL LPP LRBA LRIG1 LRP1 LRP1B LRP2 LRP5 LRP6 LRP8
LRPAP1 LRRC4 LRRC47 LRRC4C LRRK1 LRRK2 LSM5 LSS LTA LTA4H LTB4R LTB4R2 LTBR LTK LUM LY6G6F LY9 LY96 LYG2 LYN LYVE1 LYZ MACF1 MAF MAFB
MAFG MAG MAGEA11 MAGEC2 MAGED1 MAGI1 MAGI2 MAGI3 MAGIX MAGOH MAGOHB MAK MALRD1 MALT1 MAMDC4 MAOA MAOB MAP1A MAP1B MAP1LC3A MAP1LC3B MAP1S MAP2 MAP2K1 MAP2K2
MAP2K3 MAP2K4 MAP2K5 MAP2K6 MAP2K7 MAP3K1 MAP3K10 MAP3K11 MAP3K12 MAP3K13 MAP3K14 MAP3K19 MAP3K2 MAP3K20 MAP3K21 MAP3K3 MAP3K4 MAP3K5 MAP3K7 MAP3K8 MAP3K9 MAP4K2 MAP4K3 MAP4K4 MAP4K5
MAPK1 MAPK10 MAPK11 MAPK12 MAPK13 MAPK14 MAPK15 MAPK4 MAPK6 MAPK7 MAPK8 MAPK8IP1 MAPK8IP3 MAPK9 MAPKAP1 MAPKAPK2 MAPKAPK3 MAPKAPK5 MAPRE1 MAPRE2 MAPRE3 MAPT MARCKS MARK2 MARK3
MATK MAU2 MAVS MAX MAZ MB MBNL1 MBP MBTPS1 MBTPS2 MC1R MC2R MC3R MC4R MC5R MCAM MCAT MCF2 MCL1 MCM2 MCM3 MCM4 MCM5 MCM6 MCM7
MCM8 MCM9 MCMDC2 MCU MDK MDM2 MDM4 MEAF6 MECOM MECP2 MED1 MED14 MED23 MED28 MEF2A MEF2B MEF2C MEF2D MEFV MEIOSIN MELK MEN1 MERTK MEST MET
METAP2 METRN METTL14 METTL2B METTL3 MFAP1 MFAP4 MFF MFGE8 MFN1 MFN2 MGAM MGLL MGMT MGP MGST1 MIB1 MIB2 MIDEAS MIER1 MIF MINDY1 MINK1 MIP MISO1
MITF MIXL1 MKI67 MKKS MKNK1 MKNK2 MKRN2OS MLANA MLH1 MLKL MLST8 MLX MMD MME MMP1 MMP10 MMP11 MMP12 MMP13 MMP14 MMP15 MMP16 MMP17 MMP19 MMP2
MMP20 MMP24 MMP25 MMP27 MMP3 MMP7 MMP8 MMP9 MMUT MN1 MNMIP1 MOG MOK MORF4L1 MORF4L2 MOS MPHOSPH8 MPL MPO MPPE1 MPRIP MPST MPZ MPZL1 MR1
MRAP MRAS MRC1 MRPL11 MRPL44 MRPS5 MRPS7 MRTFA MSH2 MSI1 MSLN MSN MSR1 MST1 MST1R MSTN MSX1 MSX2 MT-CO1 MT-CO2 MT-CYB MT1A MT1B MT1E MT1F
MT1G MT1H MT1HL1 MT1M MT1X MT2A MT3 MT4 MTA1 MTDH MTF1 MTHFD1 MTHFD1L MTHFR MTMR1 MTMR12 MTNR1A MTNR1B MTOR MTPN MTREX MTRNR2L4 MTRNR2L5 MUC1 MUC16
MUC20 MUC4 MUC5AC MUC5B MUS81 MUSK MVP MX1 MX2 MYB MYBL2 MYC MYCBP2 MYCN MYD88 MYEF2 MYF5 MYH1 MYH10 MYH11 MYH13 MYH14 MYH15 MYH2 MYH3
MYH4 MYH6 MYH7 MYH7B MYH8 MYH9 MYL1 MYL10 MYL11 MYL12A MYL12B MYL2 MYL3 MYL4 MYL5 MYL6 MYL6B MYL7 MYL9 MYLK MYLK2 MYLK3 MYLK4 MYO18A MYO18B
MYO1C MYO1E MYO1G MYO5A MYO5B MYO5C MYO6 MYO9A MYO9B MYOCD MYOD1 MYOG MYOM2 MYRF MYT1 MZF1 NAA15 NAA16 NAB1 NAB2 NACA NACA2 NACC1 NAIP NAMPT
NANOG NAPEPLD NBEA NBEAL1 NBEAL2 NBPF1 NBPF12 NBR1 NCAM1 NCAM2 NCBP1 NCBP2 NCBP2L NCF1 NCF2 NCF4 NCK1 NCK2 NCKAP1 NCKAP1L NCKIPSD NCOA1 NCOA2 NCOA3 NCOA4
NCOR1 NCOR2 NCR1 NCR3 NCS1 NCSTN NDC80 NDE1 NDEL1 NDRG1 NECTIN1 NEDD4 NEDD4L NEDD8 NEDD9 NEFH NEFL NEFM NEK1 NEK10 NEK11 NEK2 NEK3 NEK4 NEK5
NEK6 NEK7 NEK8 NEK9 NELFB NELFCD NEO1 NES NET1 NEU1 NEU3 NEUROD1 NEUROG3 NF1 NF2 NFASC NFAT5 NFATC1 NFATC2 NFATC3 NFATC4 NFE2 NFE2L1 NFE2L2 NFKB1
NFKB2 NFKBIA NFKBIB NFKBID NFKBIE NFKBIL1 NFKBIZ NFYA NGDN NGEF NGF NGFR NHERF1 NHERF2 NHLH1 NHLRC1 NIBAN2 NID1 NIM1K NISCH NKPD1 NKRF NKX2-1 NKX2-5 NKX3-1
NLE1 NLN NLRC4 NLRP1 NLRP2 NLRP3 NMD3 NME1 NME1-NME2 NME2 NME3 NME4 NME5 NME6 NME7 NME8 NME9 NMNAT1 NMU NOBOX NOD1 NOD2 NODAL NOG NOM1
NOMO1 NOMO2 NOMO3 NONO NOP53 NOS1 NOS2 NOS3 NOTCH1 NOTCH2 NOTCH2NLA NOTCH3 NOTCH4 NOX1 NOX3 NOX4 NOX5 NOXA1 NOXO1 NPDC1 NPEPPS NPHS1 NPHS2 NPM1 NPPA
NPPB NPPC NPR1 NPR2 NPR3 NPS NPSR1 NPY NPY1R NPY2R NQO1 NQO2 NR0B1 NR0B2 NR1D1 NR1H3 NR1H4 NR1I2 NR1I3 NR2E1 NR2E3 NR2F1 NR2F2 NR3C1 NR3C2
NR4A1 NR4A2 NR4A3 NR5A1 NR5A2 NRARP NRAS NRCAM NRF1 NRG1 NRG2 NRG3 NRGN NRIP1 NRL NRP1 NRP2 NRTN NRXN1 NSD2 NSF NT5E NTF3 NTF4 NTMT1
NTN1 NTN4 NTRK1 NTRK2 NTRK3 NTS NTSR1 NTSR2 NUAK1 NUAK2 NUBP2 NUCB1 NUCLEOLIN NUDT12 NUMB NUP107 NUP153 NUP37 NUP58 NVL OBSCN OCLN OCM OCM2 ODC1
OGA OGDH OGG1 OGT OLIG2 OLR1 ONECUT1 ONECUT3 OPA1 OPRD1 OPRK1 OPRL1 OPRM1 OPTN OR2AT4 ORAI1 ORAI3 OSCAR OSM OSMR OSR2 OXNAD1 OXSR1 OXT OXTR
P2RX1 P2RX2 P2RX3 P2RX4 P2RX7 P2RY1 P2RY11 P2RY12 P2RY13 P2RY14 P2RY2 P2RY4 P2RY6 P2RY8 P3H1 P4HB PAAF1 PABPC1 PABPC3 PABPC4 PABPN1 PACSIN1 PACSIN2 PACSIN3 PAEP
PAF1 PAFAH1B1 PAFAH1B2 PAG1 PAIP2 PAK1 PAK2 PAK3 PAK4 PAK5 PALLD PALS1 PAM16 PANX1 PANX2 PAPSS1 PARD3 PARK7 PARP1 PARP2 PASK PATJ PAWR PAX2 PAX3
PAX5 PAX6 PAX7 PAX8 PBK PBRM1 PBX1 PC PCBP1 PCBP2 PCBP3 PCBP4 PCDH8 PCID2 PCK1 PCK2 PCLAF PCMT1 PCMTD1 PCMTD2 PCNT PCSK1 PCSK5 PCSK9 PCYT1A
PCYT1B PCYT2 PDCD1 PDCD1LG2 PDCD4 PDCD6 PDCD6IP PDE3B PDE4A PDE4B PDE4D PDE5A PDE6B PDE6G PDGFA PDGFB PDGFC PDGFD PDGFRA PDGFRB PDHB PDHX PDIA3 PDIK1L PDK1
PDK2 PDK3 PDK4 PDLIM7 PDP1 PDP2 PDPK1 PDPN PDX1 PDXP PDYN PDZK1 PEA15 PEBP1 PEBP4 PECAM1 PEF1 PEG3 PELP1 PENK PEPD PER1 PER2 PER3 PEX1
PEX6 PF4 PFDN2 PFKM PFN1 PFN2 PFN4 PGC PGF PGGT1B PGK1 PGK2 PGM1 PGM2 PGR PGRMC1 PGS1 PHACTR1 PHACTR2 PHACTR3 PHACTR4 PHB1 PHB2 PHC3 PHEX
PHF1 PHF3 PHKG1 PHKG2 PHLPP1 PHLPP2 PI3 PI4K2A PI4KA PI4KB PIAS1 PIAS2 PIAS3 PIAS4 PICALM PICK1 PIDD1 PIEZO1 PIGG PIH1D1 PIK3C2A PIK3C2B PIK3C2G PIK3C3 PIK3CA
PIK3CB PIK3CD PIK3CG PIK3R1 PIK3R2 PIK3R3 PIK3R4 PIK3R5 PIKFYVE PIM1 PIM2 PIM3 PIN1 PINK1 PKD1 PKD2 PKDCC PKDREJ PKLR PKM PKMYT1 PKN1 PKN2 PKN3 PLA1A
PLA2G10 PLA2G12A PLA2G12B PLA2G1B PLA2G2A PLA2G2C PLA2G2D PLA2G2E PLA2G2F PLA2G3 PLA2G4A PLA2G4B PLA2G4C PLA2G4D PLA2G4E PLA2G4F PLA2G5 PLA2G6 PLAAT3 PLAG1 PLAGL1 PLAGL2 PLAT PLAU PLAUR
PLCB1 PLCB2 PLCB3 PLCB4 PLCD1 PLCD3 PLCD4 PLCE1 PLCG1 PLCG2 PLCH1 PLCH2 PLCL1 PLCL2 PLCZ1 PLD1 PLD2 PLD6 PLEC PLEK PLEKHA5 PLEKHA7 PLEKHG5 PLG PLIN1
PLIN2 PLK1 PLOD1 PLP1 PLPP7 PLS3 PLXNA1 PLXNA2 PLXNA3 PLXNA4 PLXNB1 PLXNB2 PLXNB3 PLXNC1 PLXND1 PMAIP1 PMEL PML PMPCB PMS2 PNCK PNKD PNLIP PNOC PNPLA2
PNPLA6 PNPLA7 PODXL POGZ POLE2 POLI POLK POLM POLR1A POLR1C POLR2A POLR2B POLR2C POLR3A POMC PON1 POSTN POTEE POTEF POTEI POTEJ POU2F1 POU3F2 POU4F1 POU5F1
PP2D1 PPA1 PPARA PPARD PPARG PPARGC1A PPBP PPCDC PPCS PPEF1 PPEF2 PPIA PPIB PPID PPIF PPIG PPIL2 PPIP5K1 PPIP5K2 PPL PPM1A PPM1B PPM1D PPM1E PPM1F
PPM1G PPM1K PPM1L PPM1N PPME1 PPP1CA PPP1CB PPP1CC PPP1R12A PPP1R12B PPP1R12C PPP1R14A PPP1R15A PPP1R16A PPP1R16B PPP1R1A PPP1R1B PPP1R27 PPP1R3A PPP1R9B PPP2CA PPP2CB PPP2R1A PPP2R1B PPP2R2A
PPP2R2B PPP2R2C PPP2R2D PPP2R5B PPP2R5C PPP2R5D PPP3CA PPP3CB PPP3CC PPP3R1 PPP3R2 PPP4C PPP5C PPP5D1P PPP6C PPRC1 PPTC7 PPY PRAME PRDM1 PRDM10 PRDM14 PRDM16 PRDX1 PRDX2
PRDX3 PRDX4 PRDX5 PRDX6 PREB PREX1 PRF1 PRICKLE1 PRICKLE2 PRICKLE3 PRICKLE4 PRKAA1 PRKAA2 PRKAB1 PRKACA PRKACB PRKACG PRKAG1 PRKAG2 PRKAG3 PRKAR1A PRKAR1B PRKAR2A PRKAR2B PRKCA
PRKCB PRKCD PRKCE PRKCG PRKCH PRKCI PRKCQ PRKCZ PRKD1 PRKDC PRKG1 PRKG2 PRKN PRKRA PRKX PRL PRLR PRMT1 PRMT5 PRNP PROCR PRODH PROK1 PROK2 PROKR2
PROM1 PROX1 PRP4K PRPF19 PRPF40A PRPF40B PRPH PRPS1 PRPS1L1 PRPS2 PRR13 PRR16 PRR5 PRRT2 PRSS3 PRTG PRTN3 PSAP PSEN1 PSEN2 PSENEN PSKH1 PSKH2 PSMA6 PSMA7
PSMC6 PSMD1 PSMD10 PSMD2 PSMD4 PSMD5 PSME4 PSPC1 PSTPIP1 PSTPIP2 PTAFR PTBP1 PTBP2 PTCH1 PTCH2 PTCHD3 PTEN PTER PTF1A PTGDR PTGDS PTGER1 PTGER2 PTGER3 PTGER4
PTGES PTGES2 PTGES3 PTGIR PTGIS PTGS1 PTGS2 PTH PTH1R PTHLH PTK2 PTK2B PTK6 PTK7 PTN PTOV1 PTP4A2 PTP4A3 PTPA PTPDC1 PTPN1 PTPN11 PTPN12 PTPN13 PTPN14
PTPN18 PTPN2 PTPN20 PTPN21 PTPN22 PTPN23 PTPN3 PTPN4 PTPN5 PTPN6 PTPN7 PTPN9 PTPRA PTPRB PTPRC PTPRD PTPRE PTPRF PTPRG PTPRH PTPRJ PTPRK PTPRM PTPRN PTPRN2
PTPRO PTPRQ PTPRR PTPRS PTPRT PTPRU PTPRZ1 PTS PTTG1 PTTG2 PTX3 PUM1 PUM2 PURA PVALB PWWP2B PXN PYCARD PYCR1 PYCR2 PYCR3 PYGB PYGM PYY QKI
QPRT RAB11A RAB11B RAB12 RAB14 RAB1A RAB1B RAB21 RAB25 RAB27A RAB2A RAB2B RAB39A RAB39B RAB40AL RAB42 RAB4A RAB4B RAB5A RAB6A RAB7A RAB7B RAB8A RABEP1 RABEPK
RABGEF1 RABGGTB RABL2A RABL2B RAC1 RAC2 RAC3 RACK1 RAD1 RAD51 RAD51B RAD51C RAD51D RADIL RAF1 RAG1 RAG2 RAI14 RALA RALB RALBP1 RALGAPA1 RALGAPA2 RALGDS RALGPS1
RALGPS2 RALY RALYL RAMP1 RAMP2 RAMP3 RAN RANBP1 RANBP2 RANBP9 RAP1A RAP1B RAP1GAP RAP1GAP2 RAP2A RAP2B RAP2C RAPGEF1 RAPGEF2 RAPGEF3 RAPGEF4 RAPGEF6 RARA RARB RARG
RARRES2 RARS1 RASA1 RASA2 RASA3 RASAL1 RASD1 RASD2 RASGEF1B RASGRF1 RASGRF2 RASGRP1 RASGRP2 RASGRP3 RASGRP4 RASL10A RASL10B RASL11A RASL11B RASL12 RASSF1 RASSF5 RAVER1 RB1 RB1CC1
RBFOX3 RBL1 RBL2 RBM14 RBM23 RBM3 RBM34 RBM39 RBMS1 RBMX2 RBP4 RBPJ RBX1 RCAN1 RCC1 RDX RECK REG3A REL RELA RELB RELN REM1 REM2 REN
RERE RERG RERGL RESP18 REST RET RETN RETNLB RFXANK RGCC RGS1 RGS10 RGS11 RGS12 RGS13 RGS14 RGS16 RGS18 RGS19 RGS2 RGS20 RGS22 RGS3 RGS4 RGS5
RGS6 RGS7 RHAG RHBDF1 RHBDF2 RHBDL3 RHD RHEB RHEBL1 RHO RHOA RHOB RHOBTB1 RHOBTB2 RHOBTB3 RHOC RHOD RHOF RHOG RHOH RHOJ RHOQ RHOT1 RHOT2 RHOU
RHOV RICTOR RIGI RIN1 RIOK2 RIPK1 RIPK2 RIPK3 RIPK4 RIT1 RIT2 RLN2 RLN3 RNASE1 RNASE3 RNASEL RND1 RND2 RND3 RNF14 RNF19A RNF2 RNF213 RNF220 RNF5
RNF8 RNH1 RNPEP ROCK1 ROCK2 ROM1 ROR1 ROR2 RORA RORC ROS1 RPAP3 RPIA RPL13A RPL19 RPL5 RPL6 RPLP0 RPN1 RPN2 RPS14 RPS21 RPS27A RPS3 RPS3A
RPS6 RPS6KA1 RPS6KA2 RPS6KA3 RPS6KA4 RPS6KA5 RPS6KA6 RPS6KB1 RPS6KB2 RPS6KC1 RPS6KL1 RPSA RPSA2 RPTOR RRAD RRAS RRAS2 RREB1 RRS1 RSF1 RSPO1 RTCA RTCB RTKN RTL10
RTN4 RTN4R RTRAF RUNX2 RUNX3 RUSC2 RUVBL1 RUVBL2 RXFP1 RXFP3 RXFP4 RXRA RXRB RXRG RYK RYR1 RYR2 S100A1 S100A10 S100A11 S100A12 S100A3 S100A4 S100A6 S100A7
S100A8 S100B S1PR1 S1PR2 S1PR3 S1PR4 S1PR5 SAA1 SACM1L SAG SAMD1 SAMHD1 SARM1 SCAF1 SCAND1 SCAND3 SCARB1 SCD SCEL SCG2 SCGB1A1 SCN10A SCN11A SCN2A SCN3A
SCN4A SCN5A SCN8A SCN9A SCNN1A SCNN1B SCNN1G SCRIB SCT SCX SDC1 SDC2 SDC3 SDC4 SDCBP SDF4 SDHA SDHB SDHC SDHD SDK1 SDK2 SEC61A1 SEC61B SELE
SELL SELP SELPLG SEMA3A SEMA3B SEMA3C SEMA3D SEMA3E SEMA3F SEMA3G SEMA4A SEMA4B SEMA4C SEMA4D SEMA4F SEMA4G SEMA5A SEMA5B SEMA6A SEMA6B SEMA6C SEMA6D SEMA7A SENP1 SENP3
SENP6 SENP7 SEPTIN2 SEPTIN4 SEPTIN5 SEPTIN7 SERBP1 SERPINA1 SERPINA4 SERPINA5 SERPINA6 SERPINB1 SERPINB2 SERPINB3 SERPINB5 SERPINB6 SERPINB7 SERPINB8 SERPINB9 SERPINC1 SERPINE1 SERPINE2 SERPINF1 SESN2 SET
SETD1A SETD2 SETDB1 SETSIP SEZ6L2 SF1 SF3A3 SFN SFPQ SFRP1 SFRP2 SFTPC SGF29 SGIP1 SGK1 SGK2 SGK3 SGTA SGTB SH2B1 SH2B3 SH2D1A SH2D1B SH2D2A SH3BP5
SH3GLB2 SH3KBP1 SH3PXD2A SH3PXD2B SHANK1 SHANK2 SHB SHBG SHC1 SHC2 SHC3 SHC4 SHH SHOC2 SIAH1 SIAH2 SIK1 SIN3A SIPA1 SIPA1L1 SIPA1L2 SIPA1L3 SIRPA SIRT1 SIRT2
SIRT3 SIRT4 SIRT5 SIRT6 SIRT7 SIX1 SIX5 SKIC2 SKIC3 SKIL SKP1 SKP2 SLAMF1 SLAMF6 SLC10A2 SLC11A1 SLC11A2 SLC12A1 SLC12A2 SLC12A5 SLC14A1 SLC16A3 SLC16A4 SLC16A8 SLC17A6
SLC17A7 SLC18A2 SLC1A1 SLC1A2 SLC1A3 SLC1A7 SLC20A1 SLC25A16 SLC25A19 SLC25A31 SLC25A4 SLC25A5 SLC25A6 SLC26A8 SLC2A1 SLC2A10 SLC2A12 SLC2A13 SLC2A14 SLC2A2 SLC2A3 SLC2A4 SLC2A6 SLC2A8 SLC30A1
SLC30A3 SLC30A5 SLC32A1 SLC34A2 SLC39A7 SLC39A9 SLC3A2 SLC40A1 SLC44A2 SLC44A4 SLC44A5 SLC5A1 SLC5A11 SLC5A2 SLC5A3 SLC5A4 SLC5A5 SLC5A9 SLC66A1 SLC66A2 SLC6A3 SLC6A4 SLC7A1 SLC7A11 SLC7A5
SLC8A1 SLC9A1 SLC9A2 SLC9A3 SLC9A4 SLC9A5 SLC9A6 SLC9A7 SLC9A8 SLC9A9 SLC9B1 SLC9B2 SLC9C1 SLC9C2 SLCO1A2 SLCO5A1 SLF1 SLIRP SLIT2 SLIT3 SLITRK4 SLMAP SLPI SMAD1 SMAD2
SMAD3 SMAD4 SMAD5 SMAD6 SMAD7 SMAD9 SMAP1 SMAP2 SMARCA2 SMARCA4 SMARCB1 SMG1 SMN1 SMO SMPD1 SMPD2 SMPD3 SMTN SMUG1 SMURF1 SMURF2 SMYD1 SMYD2 SMYD3 SMYD4
SMYD5 SNAI1 SNAI2 SNAP25 SNAP91 SNCA SNCAIP SNCG SND1 SNRK SNRNP35 SNRNP70 SNTA1 SNX15 SNX18 SNX33 SNX9 SOAT1 SOCS1 SOCS2 SOCS3 SOCS4 SOCS5 SOCS6 SOCS7
SOD1 SOD2 SOD3 SORBS3 SORD SORT1 SOS1 SOS2 SOST SOX1 SOX10 SOX11 SOX12 SOX13 SOX14 SOX15 SOX17 SOX18 SOX2 SOX21 SOX3 SOX30 SOX4 SOX5 SOX6
SOX7 SOX8 SOX9 SP1 SP2 SP3 SP5 SP6 SP7 SP8 SP9 SPAG9 SPAM1 SPARC SPAST SPATA13 SPDEF SPEG SPEN SPG7 SPHK1 SPHK2 SPHKAP SPI1 SPIB
SPICE1 SPINT2 SPIRE1 SPN SPNS2 SPON1 SPP1 SPRED1 SPRED2 SPRR1A SPRR3 SPRY1 SPRY2 SPRY4 SPRYD7 SPSB1 SPSB4 SPTAN1 SPTLC1 SPTLC2 SPTLC3 SQSTM1 SRBD1 SRC SREBF1
SREBF2 SRF SRGAP2 SRGAP3 SRI SRL SRMS SRPK1 SRPK2 SRPK3 SRPRA SRRM1 SRSF1 SRSF10 SRSF12 SRSF2 SRSF4 SRSF5 SRSF6 SRSF9 SRXN1 SSH1 SSH2 SSH3 SSR1
SSR2 SSR4 SST SSTR1 SSTR2 SSTR3 SSTR4 SSTR5 ST14 ST8SIA1 ST8SIA2 STAB2 STAM STAMBP STAP2 STAR STARD13 STAT1 STAT2 STAT3 STAT4 STAT5A STAT5B STAT6 STC1
STC2 STIM1 STIM2 STING1 STIP1 STK11 STK11IP STK16 STK17A STK17B STK24 STK25 STK26 STK3 STK32A STK32B STK32C STK33 STK35 STK38 STK38L STK39 STK4 STK40 STKLD1
STMN1 STMN2 STMN4 STRADA STRN STS STUB1 STX1A STX2 STX6 STYX STYXL1 STYXL2 SUB1 SUCLG1 SUCLG2 SUCNR1 SUFU SUGT1 SULF1 SULF2 SULT1E1 SULT2B1 SUMF2 SUMO1
SUMO2 SUMO3 SUMO4 SUN1 SUOX SUPT20H SUPT3H SUPT4H1 SUPT5H SUPT6H SUV39H1 SUZ12 SVIL SYCP1 SYK SYN1 SYNE1 SYNE2 SYNGAP1 SYP SYT1 TAB1 TAB2 TAB3 TAC1
TAC3 TACR1 TACSTD2 TADA2A TADA2B TAF1C TAF4 TAF6 TAFAZZIN TAGLN TAGLN2 TAL1 TAL2 TANC1 TANC2 TAS1R1 TAS1R3 TAT TBC1D4 TBC1D7 TBK1 TBL1X TBL1XR1 TBP TBX1
TBX2 TBX21 TBX3 TBX5 TBX6 TBXA2R TBXAS1 TBXT TCAP TCEA1 TCEA2 TCEA3 TCERG1 TCF3 TCF4 TCF7L2 TCHP TCIRG1 TCL1A TCL1B TCOF1 TCP1 TEAD1 TEAD2 TEAD3
TEAD4 TEC TEK TEN1-CDK3 TENT4A TERT TES TESC TESK1 TESK2 TFAM TFAP2A TFE3 TFEB TFEC TFF1 TFF2 TFF3 TFG TFPI TFPI2 TFR2 TFRC TG TGFA
TGFB1 TGFB1I1 TGFB2 TGFB3 TGFBI TGFBR1 TGFBR2 TGFBR3 TGIF1 TGM1 TGM2 TGM5 TGM6 TH THBD THBS1 THBS2 THBS3 THBS4 THOC3 THOC5 THOP1 THPO THRA THRB
THY1 TIA1 TIAL1 TIAM1 TIAM2 TICAM1 TIE1 TIMM10 TIMP1 TIMP2 TIMP3 TIMP4 TIPIN TIRAP TJP1 TJP2 TK1 TKT TKTL1 TKTL2 TLCD3B TLE1 TLE3 TLE4 TLN1
TLR1 TLR10 TLR2 TLR3 TLR4 TLR5 TLR6 TLR7 TLR8 TLR9 TLX1 TMC6 TMEM132D TMEM219 TMPRSS4 TMSB4X TMTC1 TMX1 TNF TNFAIP2 TNFAIP3 TNFAIP6 TNFRSF10A TNFRSF10B TNFRSF10C
TNFRSF10D TNFRSF11A TNFRSF11B TNFRSF12A TNFRSF13B TNFRSF13C TNFRSF1A TNFRSF1B TNFRSF25 TNFRSF4 TNFRSF6B TNFRSF8 TNFRSF9 TNFSF10 TNFSF11 TNFSF12 TNFSF13B TNFSF15 TNIK TNIP2 TNK2 TNKS TNKS2 TNNI3 TNNI3K
TNNT1 TNNT2 TNNT3 TNP1 TNS1 TNS2 TNS3 TNS4 TOB1 TOLLIP TOM1 TOM1L1 TOM1L2 TOMM20 TONSL TOP1 TOP2A TOP2B TOP3A TOX TP53 TP53BP1 TP53INP1 TP63 TP73
TPCN1 TPH1 TPH2 TPM1 TPM2 TPM3 TPM4 TPO TPR TPT1 TPTE TPTE2 TPX2 TRA2A TRA2B TRADD TRAF1 TRAF2 TRAF3 TRAF4 TRAF5 TRAF6 TRAF7 TRAK1 TRAP1
TRAPPC4 TREH TREM1 TREM2 TRH TRIB1 TRIB2 TRIB3 TRIM13 TRIM23 TRIM24 TRIM25 TRIM28 TRIM32 TRIM33 TRIM54 TRIM63 TRIM72 TRIO TRIP11 TRIP12 TRIP13 TRIP6 TRNAU1AP TRPA1
TRPC1 TRPC3 TRPC4 TRPC6 TRPM7 TRPS1 TRPV1 TRPV2 TRPV4 TRPV5 TRPV6 TRRAP TSC1 TSC2 TSC22D3 TSG101 TSHB TSHR TSKU TSLIG2 TSLIG3A TSLIG3B TSLP TSN TSPO
TSPYL1 TSPYL2 TSPYL4 TSPYL5 TSPYL6 TSSK1B TSSK2 TSSK3 TSSK4 TSSK6 TTC27 TTC33 TTC39A TTC39B TTC4 TTN TTR TUB TUBA1A TUBA1B TUBA1C TUBA3C TUBA3D TUBA3E TUBA4A
TUBA8 TUBAL3 TUBB TUBB1 TUBB2A TUBB2B TUBB4A TUBB4B TUBB8 TUBB8B TUBD1 TUBE1 TUBG1 TUBG2 TUBGCP2 TUBGCP3 TUBGCP4 TUBGCP6 TUFM TWIST1 TWIST2 TWSG1 TXK TXN TXN2
TXNDC2 TXNDC8 TXNDC9 TXNIP TXNL1 TXNRD1 TXNRD2 TYK2 TYMP TYMS TYR TYRO3 TYROBP TYRP1 U2AF1 U2AF1L4 UACA UBA1 UBASH3B UBB UBC UBE2A UBE2B UBE2C UBE2D1
UBE2D2 UBE2D3 UBE2D4 UBE2E1 UBE2E2 UBE2E3 UBE2G1 UBE2I UBE2J1 UBE2K UBE2L3 UBE2L6 UBE2N UBE2O UBE2R2 UBE2S UBE2T UBE2U UBE2V1 UBE2W UBE2Z UBE3A UBE3B UBE3C UBL4A
UBR5 UBTF UBXN7 UCHL1 UCN UCN2 UCN3 UCP1 UCP2 UCP3 UGCG UGDH UGT2B17 UHMK1 ULK1 ULK2 ULK3 UMPS UNC5B UNC5C UNG UQCRC1 UQCRC2 UQCRQ USF1
USF2 USH1G USO1 USP10 USP18 USP21 USP32 USP41P USP9X UTRN UTS2 UTS2R UVRAG UXS1 VAMP2 VAMP3 VAPA VAPB VARS1 VARS2 VASP VAT1 VAV1 VAV2 VAV3
VCAM1 VCAN VCL VCP VDAC1 VDAC2 VDAC3 VDR VEGFA VEGFB VEGFC VEGFD VGF VHL VIL1 VIM VIP VIPR1 VIPR2 VKORC1L1 VLDLR VPS52 VRK1 VRK2 VRK3
VSIR VTA1 VTN VWCE VWF WAS WASF1 WASF2 WASF3 WASL WDFY2 WDR13 WDR18 WDR27 WDR31 WDR38 WDR49 WDR5 WDR59 WDR5B WDR83 WDR88 WDR90 WDTC1 WEE1
WEE2 WIPF1 WNK1 WNT1 WNT10B WNT11 WNT2 WNT2B WNT3 WNT3A WNT4 WNT5A WNT5B WNT7A WNT7B WNT9A WNT9B WSB1 WSB2 WSCD1 WSCD2 WT1 WTIP WWC1 WWC2
WWC3 WWOX WWP1 WWP2 WWTR1 XBP1 XDH XIAP XK XPO1 XPO5 XPO6 XRCC1 XRCC3 XRCC5 XRCC6 YAP1 YARS1 YBX1 YBX3 YEATS4 YES1 YME1L1 YPEL1 YPEL3
YWHAB YWHAE YWHAG YWHAH YWHAQ YWHAZ YY1 YY2 ZAP70 ZBTB10 ZBTB16 ZBTB17 ZBTB22 ZBTB24 ZBTB32 ZBTB33 ZBTB47 ZBTB7B ZC3H12A ZC3HAV1 ZC3HC1 ZCRB1 ZDHHC11 ZDHHC17 ZEB1
ZEB2 ZFP1 ZFP36 ZFP36L1 ZFP36L2 ZFP42 ZFP64 ZFP91 ZFPM1 ZFPM2 ZFYVE9 ZHX2 ZIC1 ZIC2 ZIC3 ZIM2 ZKSCAN7 ZMIZ2 ZMYM2 ZMYM3 ZMYM4 ZMYND15 ZNF135 ZNF141 ZNF185
ZNF189 ZNF205 ZNF219 ZNF22 ZNF224 ZNF236 ZNF280A ZNF316 ZNF358 ZNF384 ZNF410 ZNF423 ZNF426 ZNF436 ZNF44 ZNF451 ZNF501 ZNF524 ZNF541 ZNF569 ZNF618 ZNF629 ZNF653 ZNF699 ZNF7
ZNF768 ZNF77 ZNF777 ZNF853 ZNF862 ZNF865 ZSCAN1 ZSCAN16 ZSCAN4 ZYX

Kinase: MAPK3 (mitogen-activated protein kinase 3)
